adult s-LNv neuron
Drosophila melanogaster, FlyBase phenotype annotations (phenotypic class, or the anatomical structure affected)

Neuron of the period-expressing LNv cluster of the adult brain, with a small cell body and generally located more ventrally than the l-LNv neurons (Helfrich-Forster et al., 2007). There are 5 cells present in each cluster, all except one of which express Pdf (Helfrich-Forster et al., 2007; Ma et al., 2021). These cells also express sNPF (Johard et al., 2009; Ma et al., 2021).

Identifier: FBbt:00007428
Synonyms: adult sLNv; adult small LNv; s-LNv; s-vLN neuron
Parent terms: is a LNv neuron; is a visual system neuron; is a sNPF neuron
Child terms with annotated genes: s-LNv Pdf neuron (6)

Genes whose perturbation gives this phenotype (8):
- Pdf (Pigment-dispersing factor): Pdf<01> (adult stage) PMID:32619484
- cyc (cycle): cyc<01> PMID:39432537
- Rnb (R and B): Rnb<f04616> (adult stage) PMID:28592698; Rnb<f05400> (adult stage) PMID:28592698
- Fer2 (48 related 2): Fer2<e03248> PMID:19966839
- sli (slit): sli<k04807b> (adult stage) PMID:27780041
- Pdfr (Pigment-dispersing factor receptor): Pdfr<5304> (adult stage) PMID:32619484
- Nos (Nitric oxide synthase): Nos<ΔN-ter> PMID:32598344
- robo3 (roundabout 3): robo3<1> (adult stage) PMID:27780041

Further genes annotated to more specific terms (6):
Atpalpha, Fmr1, Dscam1, mir-210, Bx, mir-263b
